protein-losing enteropathy
Homo sapiens, Harmonizome dataset DISEASES Text-mining Gene-Disease Association Evidence Scores

OMIM mapping confirmed by DO. [SN]. (Human Disease Ontology, DOID_10611)

Set type: disease
Association: gene-disease associations from automated text-mining of biomedical literature
Measurement: association by text-mining

Genes (43):
ALB, MPI, ALG8, SERPINA1, TF, COG7, ALG6, PMM2, SDC2, CD96, ATAD3C, BMPR1A, SDC1, FABP6, SERPINC1, CLDN8, ANTXR2, PLVAP, CD79A, S100G, ADCY5, ITGAE, C3, CD4, CD3E,
ATP6V0A2, SST, LCT, PSAP, DLL1, SLC40A1, TMEM11, ITGB4, BCS1L, ITGA6, SLC6A7, PLA2G4A, CAMK2G, TCN2, FBN2, CD7, CCK, CELA1
